hypertension and brachydactyly syndrome
Xenopus tropicalis, Alliance of Genome Resources disease annotations

A syndrome characterized by brachydactyly type E, severe salt-independent but age-dependent hypertension, an increased fibroblast growth rate, neurovascular contact at the rostral-ventrolateral medulla, altered baroreflex blood pressure regulation, and increased risk of stroke when untreated that has material basis in heterozygous mutation in PDE3A on 12p12.2.

Identifier: DOID:0111247
Synonyms: Bilginturan brachydactyly; Bilginturan syndrome; BRACHYDACTYLY-ARTERIAL HYPERTENSION SYNDROME; brachydactyly type E with short stature and hypertension; brachydactyly with hypertension; HTNB
Parent terms: is a brachydactyly; is a autosomal dominant disease; is a hypertension; is a syndrome
Evidence codes: IEA electronic annotation

Associated genes (1):
- pde3a (phosphodiesterase 3A): implicated via orthology, IEA based on PDE3A (Hsa)
